Organism: Homo sapiens
Source: miEAA, miRWalk GO mature

microRNAs (12):
hsa-miR-124-3p, hsa-miR-155-5p, hsa-miR-192-5p, hsa-miR-194-5p, hsa-miR-215-5p, hsa-miR-222-3p, hsa-miR-26b-5p, hsa-miR-30a-5p, hsa-miR-324-3p, hsa-miR-335-5p, hsa-mir-877, hsa-miR-92a-3p

microRNA set: GO0001817 regulation of cytokine production
